Relations of Homo sapiens TAAR2 in MSigDB transcription factor motif sets, through Pathway Commons

TAAR2 has its expression controlled by NR3C1.